RP11-269F19.2
Homo sapiens, miEAA, NPInter mature

microRNAs (5):
hsa-miR-184, hsa-miR-18b-5p, hsa-miR-31-5p, hsa-miR-382-5p, hsa-miR-493-5p
